# PMC4590705-13062 2015 86 MOESM1 ESM.xlsx-Gene A - ATM-Unnamed 16 ATM

Organism: Homo sapiens
Source: Enrichr library Rummagene kinases
Set type: gene sets mined from supplementary tables of open-access papers
Resource: https://rummagene.com/

Genes (13):
AMD1, EVX1, EVX2, F5, GDF7, GOLM1, GRIN3A, OR51T1, PDLIM5, SALL3, SH3RF1, SLC45A3, SP8

Study: PMC4590705
